Organism: Arabidopsis thaliana
Source: Gene Ontology annotations
Aspect: biological process
Evidence codes: IDA direct assay; IEA electronic annotation; IMP mutant phenotype

Genes annotated directly (6):
- AT3G20150 (Kinesin motor family protein): involved in, IEA
- AT5G16730 (weak chloroplast movement under blue light protein (DUF827)): involved in, IDA PMID:37093857
- AUG3 (HAUS augmin-like complex subunit): acts upstream of or within, IMP PMID:21750235
- KINESIN-12B (phragmoplast-associated kinesin-related protein): involved in, IMP PMID:15258761; IEA
- PAKRP1 (phragmoplast-associated kinesin-related protein 1): involved in, IMP PMID:15258761; IEA
- POK2 (phragmoplast orienting kinesin 2): acts upstream of or within, IMP PMID:30002118

GO term: phragmoplast microtubule organization
A process that is carried out at the cellular level which results in the assembly, arrangement of constituent parts, or disassembly of structures formed of microtubules and associated proteins in phragmoplast, a plant cell specific structure that forms during late cytokinesis. Phragmoplast serves as a scaffold for cell plate assembly and subsequent formation of a new cell wall separating the two daughter cells.
Identifier: GO:0080175
Synonyms: phragmoplast microtubule cytoskeleton organization; phragmoplast microtubule organisation
Parent terms: is a microtubule cytoskeleton organization
